atrial fibrillation, familial, 6
Homo sapiens, GenCC gene-disease validity submissions

Identifier: MONDO:0012816

Genes (1):
- NPPA (natriuretic peptide A): moderate (autosomal dominant, Ambry Genetics); limited (unknown, Labcorp Genetics (formerly Invitae)) PMID:18614783 PMID:19458086; moderate (autosomal dominant, PanelApp Australia) PMID:18614783 PMID:20064500
